Organism: Rattus norvegicus
Source: Alliance of Genome Resources disease annotations
Evidence codes: IEA electronic annotation

Associated genes (9):
- Cftr (CF transmembrane conductance regulator): implicated via orthology, IEA based on CFTR (Hsa)
- Chit1 (chitinase 1): implicated via orthology, IEA based on CHIT1 (Hsa)
- Gc (vitamin D binding protein): implicated via orthology, IEA based on GC (Hsa)
- Il1b (interleukin 1 beta): marker via orthology, IEA based on IL1B (Hsa)
- Mbl2 (mannose binding lectin 2): marker via orthology, IEA based on MBL2 (Hsa)
- Mmp9 (matrix metallopeptidase 9): marker via orthology, IEA based on MMP9 (Hsa)
- Tap1 (transporter 1, ATP binding cassette subfamily B member): implicated via orthology, IEA based on TAP1 (Hsa)
- Tnf (tumor necrosis factor): marker via orthology, IEA based on TNF (Hsa)
- Wfdc2 (WAP four-disulfide core domain 2): implicated via orthology, IEA based on WFDC2 (Hsa)

Further genes annotated to more specific terms (17):
Dnah5, Scnn1g, Dnah11, Slit2, Dnai2, Dnai1, Odad3, Scnn1a, Drc1, Dnaaf3, Ciroz, Foxj1, Scnn1b, Ap1b1, Ccdc39, Odad2, Daw1

Disease: bronchiectasis
A bronchial disease that is a chronic inflammatory condition of one or more bronchi or bronchioles marked by dilatation and loss of elasticity of the walls resulting from damage to the airway wall leading to the formation of small sacs on the bronchial wall and impairment of cilia mobility in the lung. Inflammation of the bronchial wall increases mucus secretion which serves as a breeding ground for bacteria. Bronchiectasis is caused by repeated respiratory infections, immune deficiency disorders, hereditary disorders (cystic fibrosis or primary ciliary dyskinesia), mechanical factors (inhaled object or a lung tumor) or inhaling toxic substances.
Identifier: DOID:9563
Synonyms: bronchiectases; Polynesian bronchiectasis
Parent terms: is a bronchial disease
Child terms with annotated genes: Kartagener syndrome (15); bronchiectasis 1 (2); bronchiectasis 2 (1); bronchiectasis 3 (1)
